GO term: C-type glycerophospholipase activity
Species: Candida albicans SC5314
Database: Gene Ontology annotations
Description: A glycerophospholipase activity that cleaves the first phosphodiester bond between the phosphate and glycerol, producing a mono- or a diacylglycerol, depending on whether the substrate is a lysoglycerophospholipid or a glycerophospholipid.
Identifier: GO:0004629
Synonyms: C-type phospholipase activity; phospholipase C activity
Parent terms: is a glycerophospholipase activity; is a phosphoric diester hydrolase activity
Child terms with annotated genes: phosphatidylinositol-4,5-bisphosphate phospholipase C activity (3); phosphatidylglycerol phospholipase C activity (1)
Aspect: molecular function
Evidence codes: IDA direct assay; ISS sequence or structural similarity

Genes annotated directly (1):
- PLC1 (phosphatidylinositol phospholipase C): enables, IDA PMID:9467900; ISS PMID:9467900

Further genes annotated to more specific terms (3):
- FGR22 (Fgr22p)
- CAALFM_C602420WA (phosphatidylglycerol phospholipase)
- PLC2 (Plc2p)
